# Expressive language delay

Organism: Homo sapiens
Source: Human Phenotype Ontology gene annotations

A delay in the acquisition of the ability to use language to communicate needs, wishes, or thoughts.

Genes with this phenotype in their diseases (48):
- GNPTAB (N-acetylglucosamine-1-phosphate transferase subunits alpha and beta): Mucolipidosis type II (ORPHA:576, very frequent)
- ZEB2 (zinc finger E-box binding homeobox 2): Mowat-Wilson syndrome due to monosomy 2q22 (ORPHA:261537, very frequent); Mowat-Wilson syndrome due to a ZEB2 point mutation (ORPHA:261552, very frequent)
- RAP1GDS1 (Rap1 GTPase-GDP dissociation stimulator 1): Alfadhel syndrome (OMIM:620655, 4/4)
- YME1L1 (YME1 like 1 ATPase): optic atrophy 11 (OMIM:617302, 4/4)
- SIX3 (SIX homeobox 3): Septopreoptic holoprosencephaly (ORPHA:280195, frequent)
- TUBB3 (tubulin beta 3 class III): Cortical dysgenesis with pontocerebellar hypoplasia due to TUBB3 mutation (ORPHA:300570, frequent)
- DISP1 (dispatched RND transporter family member 1): Septopreoptic holoprosencephaly (ORPHA:280195, frequent)
- PUF60 (poly(U) binding splicing factor 60): 8q24.3 microdeletion syndrome (ORPHA:508488, frequent)
- TNNT1 (troponin T1, slow skeletal type): nemaline myopathy 5C, autosomal dominant (OMIM:620389, 1/2)
- SDHD (succinate dehydrogenase complex subunit D): Isolated succinate-CoQ reductase deficiency (ORPHA:3208, occasional)
- TAF4 (TATA-box binding protein associated factor 4): intellectual developmental disorder, autosomal dominant 73 (OMIM:620450, 1/1)
- SDHAF1 (succinate dehydrogenase complex assembly factor 1): Isolated succinate-CoQ reductase deficiency (ORPHA:3208, occasional)
- SDHA (succinate dehydrogenase complex flavoprotein subunit A): Isolated succinate-CoQ reductase deficiency (ORPHA:3208, occasional)
- RAI1 (retinoic acid induced 1): Potocki-Lupski syndrome (OMIM:610883); 17p11.2 microduplication syndrome (ORPHA:1713, very frequent)
- TGIF1 (TGFB induced factor homeobox 1): Septopreoptic holoprosencephaly (ORPHA:280195, frequent)
- FLCN (folliculin): Potocki-Lupski syndrome (OMIM:610883)
- DLL1 (delta like canonical Notch ligand 1): Septopreoptic holoprosencephaly (ORPHA:280195, frequent)
- FGF8 (fibroblast growth factor 8): Septopreoptic holoprosencephaly (ORPHA:280195, frequent)
- GLI2 (GLI family zinc finger 2): Septopreoptic holoprosencephaly (ORPHA:280195, frequent)
- WARS2 (tryptophanyl tRNA synthetase 2, mitochondrial): parkinsonism-dystonia 3, childhood-onset (OMIM:619738, 1/1)
- ATXN7L3 (ataxin 7 like 3): Harel-Tora neurodevelopmental syndrome (OMIM:621377, 2/2)
- MED23 (mediator complex subunit 23): intellectual developmental disorder, autosomal recessive 18, with or without epilepsy (OMIM:614249, 2/2)
- SHH (sonic hedgehog signaling molecule): Septopreoptic holoprosencephaly (ORPHA:280195, frequent)
- FOXH1 (forkhead box H1): Septopreoptic holoprosencephaly (ORPHA:280195, frequent)
- CDON (cell adhesion associated, oncogene regulated): Septopreoptic holoprosencephaly (ORPHA:280195, frequent)
- SHMT2 (serine hydroxymethyltransferase 2): neurodevelopmental disorder with cardiomyopathy, spasticity, and brain abnormalities (OMIM:619121, 1/5)
- KMT2D (lysine methyltransferase 2D): choanal atresia-athelia-hypothyroidism-delayed puberty-short stature syndrome (OMIM:620186, 1/9)
- DNM1L (dynamin 1L): encephalopathy, lethal, due to defective mitochondrial peroxisomal fission 1 (OMIM:614388, 1/1)
- MAU2 (MAU2 sister chromatid cohesion factor): Cornelia de Lange syndrome 7 (OMIM:621570, 1/1)
- PTCH1 (patched 1): Septopreoptic holoprosencephaly (ORPHA:280195, frequent)
- AHDC1 (AT-hook DNA binding motif containing 1): AHDC1-related intellectual disability-obstructive sleep apnea-mild dysmorphism syndrome (ORPHA:412069, frequent)
- SLC25A36 (solute carrier family 25 member 36): hyperinsulinemic hypoglycemia, familial, 8 (OMIM:620211, 1/1)
- SCN4A (sodium voltage-gated channel alpha subunit 4): congenital myopathy 22B (OMIM:620369, 1/10); congenital myopathy 22A, classic (OMIM:620351, 2/5)
- CRIPTO (cripto, EGF-CFC family member): Septopreoptic holoprosencephaly (ORPHA:280195, frequent)
- GNE (glucosamine (UDP-N-acetyl)-2-epimerase/N-acetylmannosamine kinase): Sialuria (ORPHA:3166, very frequent)
- YARS1 (tyrosyl-tRNA synthetase 1): neurologic, endocrine, and pancreatic disease, multisystem, infantile-onset 2 (OMIM:619418, 7/7)
- MSL2 (MSL complex subunit 2): Karayol-Borroto-Haghshenas neurodevelopmental syndrome (OMIM:620985, 1/4)
- STIL (STIL centriolar assembly protein): Septopreoptic holoprosencephaly (ORPHA:280195, frequent)
- SRCAP (Snf2 related CREBBP activator protein): Floating-Harbor syndrome (OMIM:136140, 13/13)
- SDHB (succinate dehydrogenase complex iron sulfur subunit B): Isolated succinate-CoQ reductase deficiency (ORPHA:3208, occasional)
- GNB1 (G protein subunit beta 1): Global developmental delay-neuro-ophthalmological abnormalities-seizures-intellectual disability syndrome (ORPHA:488613, frequent); intellectual developmental disorder, autosomal dominant 42 (OMIM:616973, 4/13)
- STAG2 (STAG2 cohesin complex component): Mullegama-Klein-Martinez syndrome (OMIM:301022, 1/1)
- NSD1 (nuclear receptor binding SET domain protein 1): Sotos syndrome (OMIM:117550)
- FOXP1 (forkhead box P1): FOXP1 Syndrome (ORPHA:391372, very frequent)
- ZIC2 (Zic family zinc finger 2): Septopreoptic holoprosencephaly (ORPHA:280195, frequent)
- FOXP2 (forkhead box P2): Isolated childhood apraxia of speech (ORPHA:209908, frequent)
- GAS1 (growth arrest specific 1): Septopreoptic holoprosencephaly (ORPHA:280195, frequent)
- NODAL (nodal growth differentiation factor): Septopreoptic holoprosencephaly (ORPHA:280195, frequent)

Further genes annotated to more specific terms (13):
AFG2A, ARID1B, ASXL1, DPYD, EHMT1, FEM1B, GRIA3, HERC1, KMT2C, POGZ, RSPRY1, SH2B1, TAF1

Identifier: HP:0002474
Synonyms: Deficit in expressive language
Parent terms: is a Delayed speech and language development
Child terms with annotated genes: Severe expressive language delay (12); Mild expressive language delay (1)
